microRNA set: 3-oxoacyl-[acyl-carrier-protein] synthase activity (GO:0004315)
Species: Mus musculus
Database: miEAA, GO Annotations indirect mature

microRNAs (20):
mmu-miR-103-3p, mmu-miR-107-3p, mmu-miR-1906, mmu-miR-1955-3p, mmu-miR-298-5p, mmu-miR-3086-3p, mmu-miR-331-5p, mmu-miR-466d-5p, mmu-miR-466h-5p, mmu-miR-466i-5p, mmu-miR-466j, mmu-miR-466k, mmu-miR-466l-5p, mmu-miR-466m-5p, mmu-miR-466n-5p, mmu-miR-470-5p, mmu-miR-5098, mmu-miR-532-3p, mmu-miR-669m-5p, mmu-miR-709
